OAF
Homo sapiens, miEAA, NPInter mature

microRNAs (9):
hsa-miR-1248, hsa-miR-4306, hsa-miR-5195-3p, hsa-miR-604, hsa-miR-335-3p, hsa-miR-4644, hsa-miR-185-3p, hsa-miR-580-3p, hsa-miR-770-5p
